Gene set: gastric cancer
Species: Homo sapiens
Database: Enrichr library OMIM Expanded
Set type: genes associated with a disease
Resource: http://www.omim.org/downloads

Genes (87):
ADCY1, ADCY2, ADCY5, ADORA2A, ADRB2, AHR, AIP, AKAP13, ARHGEF4, ARNT, AXIN2, BUB1, CASP10, CAV1, CAV3, CCND1, CDH1, CDK1, CDX2, CEBPA, CGA, CREB1, CREBBP, CRHR1, CSNK2A1,
CSNK2A2, CTBP1, CTNNB1, CXCR2, DRD1, DRD2, EGFR, EP300, ERBB2, FGFR2, FOS, FUS, GIPC1, GNAI2, GNAQ, GNAS, GTF2B, HDAC2, HMGA2, HNF1A, HNF1B, HNF4A, HSP90AA1, IGF1R, IL1B,
IL1RN, IQGAP1, IRF1, JAK1, JAK2, KLF6, KPNA2, LHB, LHCGR, MEN1, MUTYH, NCOR2, NFKB1, NHERF1, NR2F1, OPRD1, PIK3CA, PIK3R1, PLAG1, POU2F1, PPARA, PPP2CA, PRKACA, PTGIR, PTK2,
PTPN13, PTPRK, PTPRU, RELA, RGS18, SMAD1, STAT3, TFAP2A, THRA, TSHB, TSHR, VIPR1
